# Progressive cone dystrophy ORPHA:1871

Organism: Homo sapiens
Source: Enrichr library Orphanet Augmented 2021
Set type: genes associated with a disease
Resource: http://www.orphadata.org/

Genes (103):
- AIPL1 (AIP like 1 HSP90 co-chaperone)
- AMER2 (APC membrane recruitment protein 2)
- ANKRD33 (ankyrin repeat domain 33)
- AP3B2 (adaptor related protein complex 3 subunit beta 2)
- ARR3 (arrestin 3)
- BSPH1 (binder of sperm protein homolog 1)
- CABP2 (calcium binding protein 2)
- CACNB2 (calcium voltage-gated channel auxiliary subunit beta 2)
- CDH12P2 (cadherin 12 pseudogene 2)
- CLRN1 (clarin 1)
- CLUL1 (clusterin like 1)
- CNGB1 (cyclic nucleotide gated channel subunit beta 1)
- CNGB3 (cyclic nucleotide gated channel subunit beta 3)
- CNTNAP5 (contactin associated protein family member 5)
- CPLX4 (complexin 4)
- CTNNA2 (catenin alpha 2)
- CYP46A1 (cytochrome P450 family 46 subfamily A member 1)
- DEFB119 (defensin beta 119)
- ELSPBP1 (epididymal sperm binding protein 1)
- FABP12 (fatty acid binding protein 12)
- FAM135B (family with sequence similarity 135 member B)
- FIMP1 (fertilization-influencing membrane protein 1)
- GABRR1 (gamma-aminobutyric acid type A receptor subunit rho1)
- GABRR3 (gamma-aminobutyric acid type A receptor subunit rho3)
- GJA10 (gap junction protein alpha 10)
- GNAT1 (G protein subunit alpha transducin 1)
- GNAT2 (G protein subunit alpha transducin 2)
- GNGT1 (G protein subunit gamma transducin 1)
- GNL2P1 (G protein nucleolar 2 pseudogene 1)
- GPR137C (G protein-coupled receptor 137C)
- GPR179 (G protein-coupled receptor 179)
- GRIA1 (glutamate ionotropic receptor AMPA type subunit 1)
- GRIK1 (glutamate ionotropic receptor kainate type subunit 1)
- GRK1 (G protein-coupled receptor kinase 1)
- GRM6 (glutamate metabotropic receptor 6)
- GUCA1A (guanylate cyclase activator 1A)
- GUCA1C (guanylate cyclase activator 1C)
- GUCY2F (guanylate cyclase 2F, retinal)
- IGFL4 (IGF like family member 4)
- IGSF5 (immunoglobulin superfamily member 5)
- IMPG1 (interphotoreceptor matrix proteoglycan 1)
- IMPG2 (interphotoreceptor matrix proteoglycan 2)
- KCNV2 (potassium voltage-gated channel modifier subfamily V member 2)
- LACTBL1 (lactamase beta like 1)
- LRIT1 (leucine rich repeat, Ig-like and transmembrane domains 1)
- LRIT2 (leucine rich repeat, Ig-like and transmembrane domains 2)
- LRIT3 (leucine rich repeat, Ig-like and transmembrane domains 3)
- LRP2 (LDL receptor related protein 2)
- MIOXP1 (myo-inositol oxygenase pseudogene 1)
- MPP4 (MAGUK p55 scaffold protein 4)
- MTMR7 (myotubularin related protein 7)
- NEUROD4 (neuronal differentiation 4)
- NLK (nemo like kinase)
- NPVF (neuropeptide VF precursor)
- NR2E3 (nuclear receptor subfamily 2 group E member 3)
- NXNL1 (nucleoredoxin like 1)
- OPN1LW (opsin 1, long wave sensitive)
- OPN1MW (opsin 1, medium wave sensitive)
- OPN1MW2 (opsin 1, medium wave sensitive 2)
- OPN1MW3 (opsin 1, medium wave sensitive 3)
- OPN1SW (opsin 1, short wave sensitive)
- OR6B3 (olfactory receptor family 6 subfamily B member 3)
- OTX2 (orthodenticle homeobox 2)
- OVCH2 (ovochymase 2)
- PCARE (photoreceptor cilium actin regulator)
- PCDH15 (protocadherin related 15)
- PDC (phosducin)
- PDE6A (phosphodiesterase 6A)
- PDE6C (phosphodiesterase 6C)
- PDE6H (phosphodiesterase 6H)
- PDZPH1P (PDZ and pleckstrin homology domains 1, pseudogene)
- RAB41 (RAB41, member RAS oncogene family)
- RAX (retina and anterior neural fold homeobox)
- RAX2 (retina and anterior neural fold homeobox 2)
- RBP3 (retinol binding protein 3)
- RCVRN (recoverin)
- RD3 (RD3 regulator of GUCY2D)
- RDH8 (retinol dehydrogenase 8)
- RGR (retinal G protein coupled receptor)
- RGS8 (regulator of G protein signaling 8)
- RHO (rhodopsin)
- RLBP1 (retinaldehyde binding protein 1)
- RP1L1 (RP1 like 1)
- RPGRIP1 (RPGR interacting protein 1)
- RRH (retinal pigment epithelium-derived rhodopsin homolog)
- RS1 (retinoschisin 1)
- SAMD7 (sterile alpha motif domain containing 7)
- SCG3 (secretogranin III)
- SERINC4 (serine incorporator 4)
- SLC35F4 (solute carrier family 35 member F4)
- SRRM4 (serine/arginine repetitive matrix 4)
- SYNPR (synaptoporin)
- TIGD1 (tigger transposable element derived 1)
- TMC2 (transmembrane channel like 2)
- TMEM215 (transmembrane protein 215)
- TNR (tenascin R)
- TRPM3 (transient receptor potential cation channel subfamily M member 3)
- TULP1 (TUB like protein 1)
- USH2A (usherin)
- VSX1 (visual system homeobox 1)
- VSX2 (visual system homeobox 2)
- ZPBP (zona pellucida binding protein)
- ZPBP2 (zona pellucida binding protein 2)
